# METAP1

Organism: Homo sapiens
Source: Harmonizome dataset Pathway Commons Protein-Protein Interactions
Set type: interacting protein
Association: protein-protein associations from low-throughput or high-throughput protein-protein interaction data
Measurement: association by data aggregation

methionyl aminopeptidase 1.  (NCBI Entrez Gene Database, 23173)

Genes (8):
- ZNG1A (Zn regulated GTPase metalloprotein activator 1A)
- HECW2 (HECT, C2 and WW domain containing E3 ubiquitin protein ligase 2)
- SUMO1 (small ubiquitin like modifier 1)
- SUMO2 (small ubiquitin like modifier 2)
- GNAT1 (G protein subunit alpha transducin 1)
- SMAD9 (SMAD family member 9)
- UBC (ubiquitin C)
- NEDD8 (NEDD8 ubiquitin like modifier)

Link: http://www.ncbi.nlm.nih.gov/gene/23173
